# primary ovarian insufficiency 14

Organism: Rattus norvegicus
Source: Rat Genome Database disease ontology annotations
Evidence codes: ISO sequence orthology

A primary ovarian insufficiency that has material basis in homozygous mutation in the GDF9 gene on chromosome 5q31.

Genes annotated directly (1):
- Gdf9 (growth differentiation factor 9): ISO from OMIM; ISO from ClinVar PMID:25741868

Identifier: DOID:0080871
Synonyms: POF14; premature ovarian failure 14
Parent terms: is a autosomal recessive disease; is a primary ovarian insufficiency
